# regulation of membrane repolarization during action potential

Organism: Gallus gallus
Source: Gene Ontology annotations
Aspect: biological process
Evidence codes: IEA electronic annotation

Any process that modulates the rate, frequency or extent of membrane repolarization during an action potential. Membrane repolarization is the process in which membrane potential changes in the repolarizing direction, towards the resting potential.

Genes annotated directly (1):
- CAV1 (caveolin 1): involved in, IEA

Further genes annotated to more specific terms (1):
- CASQ2 (calsequestrin 2)

Identifier: GO:0098903
Parent terms: is a regulation of membrane repolarization; is a regulation of action potential
Regulates: regulates membrane repolarization during action potential
Child terms with annotated genes: regulation of membrane repolarization during cardiac muscle cell action potential (1)
